# Lateral dorsal nucleus of thalamus

Organism: Mus musculus
Source: Enrichr library Allen Brain Atlas
Set type: genes expressed above or below the brain average in a brain structure
Resource: http://www.brain-map.org/

Up-regulated or higher (301):
Dcc, Abhd12b, Acaa2, Ace, Acsl3, Acsl4, Actbl2, Adamts19, Adarb2, Adipor1, Adora1, Agmo, Ahcyl2, Ak4, Amph, Anapc1, Anapc7, Ankrd34c, Anxa10, Anxa7, Arhgap39, Arhgef26, Arpc5, Arsj, Artn,
Atg9a, Atp10a, Atp7b, Atrx, Avpi1, Bicc1, Bok, Borcs5, C16ORF78, C1ORF192, C2ORF40, C7ORF25, C7ORF55, C9ORF3, C9ORF41, Ca12, Cab39l, Cachd1, Cacna1c, Cadm2, Camk1d, Ccbe1, Cd109, Cd82, Cd9,
Cep57l1, Chst2, Cldn2, Clmn, Clvs2, Cnksr2, Cnksr3, Cntn4, Coxfa4l2, Cpa3, Cpne4, Crispld1, Crlf1, Crtc1, Cstf2t, Cttn, Cwh43, Cyb5r4, Cyp7b1, Dcakd, Dclre1b, Ddah1, Dgke, Dgki, Dlg5,
Dnase1l2, Dnmt3l, Dock10, Drd3, Dusp19, Eef2kmt, Eml3, Epha7, Ern2, Ero1b, Extl3, Ezh1, Ezr, Fam161a, Fam91a1, Fat4, Fbxo11, Fgfr4, Flad1, Flnb, Foxk1, Foxn2, Fryl, Fyn, Gabra4,
Galnt17, Gatad2b, Gbe1, Rgs16, Gjc1, Glb1, Glrx2, Gnl2, Gpc1, Gpr12, Gpr155, Gpr68, Grm1, Gss, Gtsf1, H1f6, Hdac1, Hilpda, Iah1, Id4, Ifngr2, Igf1r, Igfbp2, Il1r1, Inpp5a,
Iqcj, Irag1, Irf8, Iyd, Katna1, Kbtbd2, Kcna6, Kcnj13, KIAA0247, KIAA2022, Kitl, Krt18, Lama5, Lats2, Lct, Lef1, LHFP, Lpl, Lrp10, Lrrtm4, Lrtm2, Marchf9, Mars2, Mfap3, Mgat4a,
Mllt3, Mmgt1, Mob1a, Mrpl41, Mtg1, Mtmr12, Myo5c, Napa, Naxd, Ndst1, Ndufaf4, Nectin3, Ngf, Npc2, Npy2r, Nr4a3, Nsun7, Nt5dc3, Ntng1, Ogfrl1, Or14j1, Or51i1, Or52b4, Or6n1, Orai2,
Orc2, Otx2, Oxsr1, Parp2, Parvb, Pbxip1, Pcdhb8, Pcolce2, Pdcd1, Pde7b, Pkp2, Plekhg1, Ppp4r4, Prkcd, Prkg2, Prlr, Prss35, Psen2, Ptov1, Ptpn3, Ptpn4, Qtrt1, Rab5c, Rab7, Rabgap1l,
Ralgapa1, Ramp3, Rasl11a, Raver2, Renbp, Rev1, Rictor, Rmi1, Rnf182, Robo1, Rora, Rorb, Rph3a, Rps6kl1, Rrad, Rspo1, Samd5, Scai, Sctr, Secisbp2l, Sele, Sema4d, Sema6a, Sephs2, Serpina7,
Sh3d19, Shc2, Shisal1, Sipa1l3, Slc11a1, SLC35E2B, Slc39a13, Slc50a1, Slc5a12, Slitrk6, Smad3, Smoc2, Snta1, Socs6, Sostdc1, Spag6, Spns3, Spry4, St3gal4, St6galnac2, St7, Stag2, Stra6, Stxbp4, Sycp1,
Syt9, Tab2, Tada1, Tafa4, Tbc1d22b, Tcf7l2, Tcn2, Tent4b, Timp3, Tlcd4, Tmem72, Tmem8b, Tnc, Tnfaip8l3, Tnfrsf25, Tnxb, Tomm34, Top1, Tpst1, Trhde, Trit1, Trp73, Trps1, Trpv4, Tspan33,
Ttc13, Tubgcp6, Txnl4b, Tyk2, Unc5c, Vcp, Vipr2, Vps13c, Vps26c, Vps4b, Vwc2l, Wac, Wdr54, Wfdc2, Yeats2, Zan, Zfc3h1, Zfp277, Zfp507, Zfp518b, Zfp706, Zfp804a, Zmat4, Zmym4, ZNF189,
ZNF43

Down-regulated or lower (300):
Grp, Adam33, Adam7, Adcy7, Adgrl2, Adss1, Prg3, Aldh1a3, Aldh9a1, Ankfn1, Ankrd1, Ankrd28, Ankrd55, Ankrd6, Hap1, Aplf, Apoa5, Arhgdig, Arhgef15, Arhgef16, Arnt2, Art3, Art5, Asnsd1, Atp2b4,
Atp5if1, Atp6v1e1, Atxn7l3b, Aurkc, Bach1, Bex3, Bhlhe23, Brca1, Btg4, C10ORF35, C10ORF71, C14ORF180, C19ORF60, C1d, C4ORF33, C6ORF203, Cacna2d2, Cadps2, Camp, Cartpt, Ccdc6, Ccdc83, Cdh18, Cdh7, Cdkn1a,
Cdyl2, Cldn9, Cmtm4, Cnr1, Cnr2, Col11a1, Col24a1, Crh, Crhr1, Cryzl1, Cst5, Cstf2, Cygb, Cyp7a1, Dctd, Det1, Dlx1, Dnajc9, Dtx1, Dusp10, Ecel1, Eddm3b, Edem1, Efna5, Eif2ak1,
Eif5, Erap1, Erp29, Esyt3, Etaa1, Etv6, F2rl2, FAM205A, Fgf14, Fgfr3, Fhl1, Foxb1, Foxd1, Foxd3, Frg1, Fxyd6, Gabrg2, Gabrq, Gad1, Gad2, Gal, Galr1, Gfi1b, Gfm2, Gfpt2,
Ghrl, Gjd2, Glra3, Gmds, Gnat1, Gpr101, Gpr85, Gprasp1, Gpx3, Gria4, Grid2, Grik1, Grin3a, Grm8, Grtp1, Ngb, Hcrtr1, Hectd2, Hes3, Hes7, Hlcs, Hrh1, Hsf4, Hspa13, Ifit1,
Igf1, Insyn2a, Iqcf1, Iqch, ISY1-RAB43, Itga10, Itga2b, Itgb6, Kcnc4, Kcnh7, Kcnk13, Kcnt1, Khdrbs2, Klhl14, L3mbtl4, Lctl, Lefty2, LGALS9B, Lgr5, Lhx4, Lhx5, Lig1, Lrit2, Lrrc45, Lrrc69,
Lysmd3, Mab21l1, Mafk, Map2k3, Mapk12, Mast1, Mc4r, Mest, Minar1, Mindy4, Mlc1, Mlxipl, Mst1, Msto1, Mtss2, Mybph, Myo1f, Naa16, Ncapg, Ndufaf2, Negr1, Nhlh1, Nlrc4, Myc, Nova1,
Nr4a2, Nts, Nup43, Nynrin, Otof, P2ry14, Pabpc4, Pak3, Palb2, Parm1, Pax9, Pcdh11x, Pcdh7, Pcsk1n, Pcsk9, Pctp, Pde3b, Peg10, Penk, PIH1D3, Pja1, Plaat5, Podxl2, Pold2, Prkacb,
Rax, Prmt2, Prph2, Prss12, Ptcd2, Ptchd1, Ptgs1, Ptprh, Rab14, Rabl2, Radil, Ralyl, Rasgrp3, Rcn1, Reln, Rest, Rftn1, Rfx1, Rgs10, Rgs17, Rhbdf1, Rhoq, Rida, Rimklb, Riok1,
Ripply3, Rrm1, Rtl5, S100a10, Samd11, Scg2, Sdc2, Sema3a, Serpini1, Sesn3, Sf3a1, Sf3a3, Sgcg, Sgo2a, Shh, Slc25a43, Slc32a1, Slc47a1, Slc6a1, Slc7a5, Snrpd2, Sorcs1, Spaca7, Sprr1a, Ssbp2,
Stard3nl, Stc1, Stom, Stxbp6, Sv2c, Syce1, Syt4, Szt2, Tac2, Tacr3, TAS2R4, Tbxas1, Tfap2d, Tgif2lx1, Th, Thap1, Thoc5, Tlx2, Tmed4, Tmem117, Tmem128, Tmem240, Tmem39a, Tmem91, Tmem94,
Tnfrsf21, Tnfsf15, Top2b, Tpbg, Tra2b, Tram2, Trhr, Trim66, Tshz2, TTC30A, Ttll3, Ube2q2, Utrn, Washc1, Wnt1, Wnt16, Wsb1, Wt1, Wtip, Ywhah, Zcchc12, Zdbf2, Znrd2, Zp2, Zswim3
